Transcription factor: ZNF221 (zinc finger protein 221)
Species: Homo sapiens
Database: ChEA3 tissue library, innate immunity
Content: genes co-expressed with the factor in samples of this tissue

Co-expressed genes (300):
RP11-69L16.5, PABPC1P11, FAM90A24, RP11-834C11.7, RP11-253E3.1, RP11-767N6.2, PRR23C, RP3-340H11.2, SMIM22, LYG2, ZNF460, TM4SF20, ZNF594, GFRAL, SNTN, GPR63, DBIL5P2, OTP, RP11-1016B18.1, EIF3EP2, RNF43, RPS6P7, ZNF559, RP11-432M8.18, SHLD2P2,
RP11-95J11.1, ANKFN1, SRMP2, RP11-1060J15.3, HMGB1P16, HMGB1P7, OR11H12, RP11-142L1.3, OR2AO1P, CCDC187, DNAAF10, FAM90A18, FAM90A19, FAM90A9, FAM90A16, EEF1DP6, PCGF7P, RP11-209M4.1, CTD-2643K12.1, RP11-236P24.1, NMD3P1, RPL36AP13, CH17-60O17.7, RPS3AP41, MROH2B,
RP11-677M14.6, RP11-1084A12.1, RP11-151H2.3, RP11-480N24.4, AC003006.7, XBP1P1, RPL32P26, RPL17P33, PKD2L2, MBD3L3, OR11H13P, DPPA3, CTRL, IGSF1, ARHGAP42P4, RP11-50E11.2, PCDH9, NFX1, DND1P1, DAO, ZC3H12B, IGKV1-9, SOSTDC1, ZNF776, RP11-73E6.2,
FTLP15, MTND5P5, RP11-347J14.4, RPS6P16, ART3, NME9, FAM74A4, RP11-383F6.1, UCP3, RP11-175P19.2, ASB16, RP5-1009N12.1, RP11-766H1.1, TEX12, ZRSR2P1, RP11-77H9.1, OR51E2, HMGB1P8, ZNF658, OBSCN-AS1, CFAP65, OR2A7, ZNF780B, RP11-333E13.4, SBSPON,
ST13P5, ZSCAN21, KCNJ12, TYW1, MYO18B, RPS26P56, TRAV29DV5, RP11-64D22.1, XRCC6P2, RPS11P6, TULP1, FFAR1, ANAPC4, RP11-472B18.1, PYHIN1, RP11-111H13.1, GDF5, TBX4, GPX2, CTD-3035D6.1, CTD-2542C24.2, FBXW12, THAP12P9, ANXA13, RGR,
RP11-346I3.2, CEP164P1, ESAM, PIGFP2, DPY19L1P1, RPS12P20, PRORSD1P, RP11-308D16.2, WFDC11, SLC22A25, ART4, METTL15, BANK1, POU6F2, H3C6, WFDC3, RPSAP18, FAM50B, AGAP10P, MRLN, TREML2, UGT2A1, RP13-585F24.1, GTPBP8, UNC13C,
SYPL2, BBS4, ANKAR, EHMT1, PPP1R14D, RAX2, UNC45B, UFL1, OR11A1, DPH7, LRRC34, NWD1, KCNH6, ZNF587B, MATN1, MOBP, C8orf74, ESRRG, HERPUD2, ZNF790, RP5-961K14.2, ATP6V1G1P7, BCL2L15, STRIP1, SYCE2,
SLC23A3, SPPL2B, SPDYE10, TMEM213, CBR4, CNBD2, CYP2B7P, KIF19, DGKB, CYP17A1, PCDHGA5, SH3TC2, HRH4, AC007040.11, SLC28A2, SPDYE2B, EMBP1, AFG1L, VWC2, CPN2, CABP1, UGT8, RP11-464D20.2, TSACC, FUT2BP,
TPTE2P2, SPMIP5, PARN, IYD, SYCP1, AL354828.1, C1orf167, KCNJ14, TCAM1P, IGHV3-30, SEC14L6, RP11-564A8.4, PRSS40A, CTD-2568A17.1, KLF2P4, CTB-50L17.14, FBXO24, RASSF6, PTH2R, ZNF280C, FAM238B, RP11-153I24.5, ANKRD36BP1, CTD-2301A4.3, TEX11,
ANKRD45, ZPBP2, CKLF-CMTM1, SLC13A4, USP29, GGT6, PANO1, VN1R2, ZBTB35, CARM1LP, PTGES3L, DCDC2, NOS2P3, RP11-364B6.2, GVQW1, BUB3, ZNF578, CYP4F3, LECT2, MBLAC1, NANOG, COL20A1, EPS15P1, CASP14, PCDH11X,
IL20RB, GDPD4, ACADL, SHPRH, MTRNR2L2, FLG2, NR1I3, NOXO1, SACK1C, ZNF286B, CALHM5, FOXL2NB, ZNF518A, SMIM31, CFAP70, CD300LD, SPDYE1, ADIPOQ, MTPAP, CLEC3A, FBXO21, AC007969.5, HTN3, C6orf141, XPNPEP3,
BMS1P17, MOV10L1, SLC14A1, RBM41, ORC2, MIGA1, NPAP1, AL365202.1, MSANTD1, MGME1, CFAP299, ZNF415, RPL13AP20, KIAA1210, ZNF101, ACSM2B, ZNF197, PLEKHH2, FUT1, PROX2, TARM1, RPSAP49, SLC19A4P, NEXMIF, PATE2
